Organism: Mus musculus
Source: miEAA, GO Annotations indirect mature

microRNAs (17):
mmu-miR-15a-5p, mmu-miR-412-3p, mmu-miR-1190, mmu-miR-1907, mmu-miR-1906, mmu-miR-214-3p, mmu-miR-692, mmu-miR-322-5p, mmu-miR-1968-5p, mmu-miR-195a-5p, mmu-miR-761, mmu-miR-3470b, mmu-miR-15b-5p, mmu-miR-883a-5p, mmu-miR-1983, mmu-miR-497a-5p, mmu-miR-16-5p

microRNA set: gonad morphogenesis (GO:0035262)
